GO term: purine-containing compound salvage
Species: Rattus norvegicus
Database: Gene Ontology annotations
Description: Any process that generates a purine-containing compound, any nucleobase, nucleoside, nucleotide or nucleic acid that contains a purine base, from derivatives of them without de novo synthesis.
Identifier: GO:0043101
Parent terms: is a metabolic compound salvage; is a purine-containing compound biosynthetic process
Child terms with annotated genes: purine ribonucleoside salvage (4); purine nucleotide salvage (25); purine nucleobase salvage (3)
Aspect: biological process
Evidence codes: ISO sequence orthology; TAS traceable author statement

Genes annotated directly (1):
- Pnp (purine nucleoside phosphorylase): involved in, TAS PMID:15532538; ISO

Further genes annotated to more specific terms (25):
- Ada (adenosine deaminase)
- Adk (adenosine kinase)
- Adsl (adenylosuccinate lyase)
- Adss1 (adenylosuccinate synthase 1)
- Adss2 (adenylosuccinate synthase 2)
- Ampd1 (adenosine monophosphate deaminase 1)
- Ampd2 (adenosine monophosphate deaminase 2)
- Ampd3 (adenosine monophosphate deaminase 3)
- Aprt (adenine phosphoribosyl transferase)
- Dck (deoxycytidine kinase)
- Dguok (deoxyguanosine kinase)
- Gmps (guanosine monophosphate synthase)
- Hprt1 (hypoxanthine phosphoribosyltransferase 1)
- Nadsyn1 (NAD synthetase 1)
- Nampt (nicotinamide phosphoribosyltransferase)
- Naprt (nicotinate phosphoribosyltransferase)
- Nmnat1 (nicotinamide nucleotide adenylyltransferase 1)
- Nmnat2 (nicotinamide nucleotide adenylyltransferase 2)
- Nmnat3 (nicotinamide nucleotide adenylyltransferase 3)
- Nmrk1 (nicotinamide riboside kinase 1)
- Nmrk2 (nicotinamide riboside kinase 2)
- Pgm2 (phosphoglucomutase 2)
- Slc25a51 (solute carrier family 25, member 51)
- Slc25a51l1 (solute carrier family 25, member 51 like 1)
- Slc25a52 (solute carrier family 25, member 52)
